Gene set: negative regulation of phosphorylation
Species: Homo sapiens
Database: Harmonizome dataset GO Biological Process Annotations 2015
Description: Any process that stops, prevents or decreases the rate of addition of phosphate groups to a molecule. (Gene Ontology, GO_0042326)
Link: http://amigo.geneontology.org/amigo/term/GO:0042326
Set type: biological process

Genes (345):
ABL1, ADAR, ADARB1, ADIPOQ, AHSG, AIDA, AJUBA, AKT1, AKT1S1, AMBP, ANGPT1, ANKLE2, ANKRD26, APC, APOE, ASH1L, ATG14, ATXN1, ATXN7, BAK1, BAX, BDKRB1, BDKRB2, BIRC3, BMP4,
BMP7, C1QL4, CACTIN, CAMK2N1, CAMK2N2, CASP3, CAV1, CAV3, CBLC, CCNB1, CD109, CD300A, CDK5RAP1, CDK5RAP3, CDKN1A, CDKN1B, CDKN1C, CDKN2A, CDKN2B, CDKN2C, CDKN2D, CEBPA, CEP43, CHORDC1, CHP1,
CIB1, CISH, CNKSR3, COX11, CRIPAK, CSK, CTDSP1, CTDSP2, CTDSPL, DAB2IP, DACT1, DAG1, DBNDD2, DDIT4, DEPTOR, DKK1, DMD, DMTN, DNAJA1, DNAJC10, DNAJC15, DNAJC3, DUS2, DUSP1, DUSP10,
DUSP14, DUSP16, DUSP18, DUSP19, DUSP2, DUSP21, DUSP22, DUSP26, DUSP3, DUSP4, DUSP5, DUSP6, DUSP7, DUSP8, DUSP9, DVL1, DYNLL1, ENG, ENPP1, EPHA1, ERRFI1, F2RL1, FABP4, FBXO7, FKBP1A,
FKTN, FLCN, FOXA2, FOXM1, FOXO1, GADD45A, GADD45B, GADD45G, GBA1, GCKR, GFRA2, GMFB, GMFG, GNAQ, GPD1L, GPS1, GPS2, GRB10, GREM1, GSK3B, GSTP1, HDAC3, HEXIM1, HEXIM2, HHEX,
HIPK3, HMGCR, HSPB1, HYAL2, IBTK, IFT54, IGBP1, IGF1, IGF1R, IGFBP3, IL1B, IL2, IL6, ILK, IMPACT, INCA1, INHA, INHBA, INPP5J, INPP5K, INSM1, IRAK3, IRS2, ITCH, ITGB1BP1,
JUN, KAT2B, KIRREL1, KIRREL2, KLF4, LATS1, LATS2, LAX1, LDLRAD4, LEMD2, LIF, LMO3, LRP5, LRP6, LRRK1, LRRK2, LYN, MACROH2A1, MAPK8IP1, MARVELD3, MAS1, MBIP, MECOM, MEN1, MICAL1,
MIDN, MISO1, MLLT1, MLXIPL, MVP, MYADM, MYC, MYOCD, NCK1, NCK2, NCOR1, NDRG2, NF1, NF2, NHERF1, NIBAN1, NLRP12, NLRP6, NOG, NPM1, NPRL2, NR2F2, NTF3, NTRK3, NUP62,
P2RX7, PAFAH1B1, PAK2, PAQR3, PARD3, PARK7, PAX6, PBK, PBLD, PDCD4, PDE4D, PDPK1, PER1, PID1, PIK3IP1, PIN1, PINK1, PKIA, PKIB, PKIG, PLK1, PLPP3, PMEPA1, PPEF2, PPIF,
PPM1E, PPM1F, PPP1R1A, PPP1R1B, PPP1R1C, PPP2CA, PPP2R1A, PPP2R5A, PRDX3, PRKAG2, PRKAR1A, PRKAR1B, PRKAR2A, PRKAR2B, PRKCA, PRKCD, PRKCZ, PRKDC, PRKN, PRKRIP1, PRNP, PRPSAP1, PRR5L, PSEN1, PSEN2,
PSMD10, PTEN, PTK6, PTPN1, PTPN2, PTPN6, PTPRC, PTPRJ, PTPRR, PYCARD, PYDC1, RABGEF1, RACK1, RANBP2, RANBP9, RAPGEF1, RB1, RGS14, RGS2, RGS3, RGS4, RHOH, RNF149, RPS6KA6, SAMSN1,
SEMA4D, SERPINB3, SFN, SFRP1, SFRP2, SFRP5, SH3BP5, SIRT1, SIRT2, SLIT2, SMAD3, SMAD6, SMAD7, SMPD1, SMYD3, SNCA, SNX25, SNX6, SOCS1, SOCS2, SOCS3, SOCS4, SOCS5, SOCS6, SOCS7,
SORL1, SPINK1, SPRED1, SPRED2, SPRED3, SPRY1, SPRY2, SPRY4, SRCIN1, STK38, STRAP, TAF7, TAOK3, TARBP2, TARDBP, TBC1D10C, TESC, TFAP4, TGFB1, THY1, TLR4, TNFAIP3, TNIP1, TP73, TRIB1,
TRIB2, TRIB3, TRIM27, TSC2, TWIST1, UBASH3B, UBE2B, UCHL1, VRK3, WEE2, WNK1, WNK2, WWTR1, XDH, YWHAG, ZBED3, ZFYVE28, ZGPAT, ZMYND11, ZNF675
